# CI1 HAEMATOPOIETIC AND LYMPHOID TISSUE

Organism: Homo sapiens
Source: Enrichr library Cancer Cell Line Encyclopedia
Set type: genes highly expressed in a cancer cell line relative to other lines
Resource: https://portals.broadinstitute.org/ccle/home

Genes (181):
LOC100507330 CYP3A43 MRM1 TREX2 GPR183 CD79A IRF8 IPCEF1 LINC00482 SLAMF6 FCRLA TLR7 FAM194C CD180 XK LINC00309 WDFY4 HNRNPA3P1 LOC100505750 ADGRF3 NYX LOC100505986 LOC100287598 CHRNA6 DNAAF8
CLECL1 NFKBID PYHIN1 CCR7 HIC1 PUS10 MYO9A RLN1 IL18BP TCL1A PKHD1L1 GRID2 VAMP1 ATP8B5P MS4A1 GCSAM SLAMF1 LTB4R2 BFSP2 FGR TNF TEC CPNE5 FAS-AS1 CR1
BANK1 HECW1-IT1 FCGR2B FRMPD3 STAP1 KBTBD8 AICDA IGLV6-57 GABRQ GPR61 ADAM6 LOC400958 GPR34 IL21R CCDC78 CTU2 TNFSF8 S100Z NLRC3 ZC2HC1B CLC SP140 LOC285692 POU2F2 CAMP
LOC100131733 LOC100507470 ASB2 MASP2 TTLL4 LSP1 FAM81A LTB CCL22 LRRK1 GPR82 GPR55 CR2 FCRL4 AIRE LOC732275 DENND1C CCDC85A C21orf91-OT1 CYP2A7 LOC286184 CRIP3 GPR15 VNN2 FSHR
LOC440117 MPEG1 CCDC110 SLC2A5 IGHV1-69 NAPSB NTSR2 P2RY10 MGC15885 LINC02909 BTLA MCOLN2 FMO1 LOC100506195 LOC100130458 SPO11 ULK4 TRDV3 CYP8B1 SIT1 LOC100505930 TRAV9-2 ZC3H12D CD80 FAM221B
TRMT44 ZBTB32 SPATA31E1 ABI3 FGD2 S1PR2 IGKV1D-8 CCL25 LILRB1 KRT77 TNFRSF13B JCHAIN CCDC141 LOC100507213 NCR3 LOC100129597 GNGT2 NIN BLK CD27 LTA TNFRSF8 CHI3L2 CD19 IL16
SERPINA9 GNAT2 TLR9 LINC00612 SH2B2 LOC100506762 LIPE IKZF3 TLR10 SPIB MEGF11 FCRL5 PPAN CTRL GMIP DDI1 CCR6 ZNF142 CD226 SHISAL2A CYBB SNX22 DTX1 CD86 PPP1R16B
LOC100506226 ZNF831 CECR7 LOC100506327 CD22 TUBA4B
